# ubiquitin binding

Organism: Sus scrofa
Source: Gene Ontology annotations
Aspect: molecular function
Evidence codes: IBA biological aspect of ancestor; IEA electronic annotation

Binding to ubiquitin, a protein that when covalently bound to other cellular proteins marks them for proteolytic degradation.

Genes annotated directly: enables, IEA (55):
GGA2, MDM2, TNFAIP3, CUEDC1, RAD23B, USP13, GGA3, NUP62, DHX16, VPS36, UCHL1, RNF31, LIMK2, NEDD4, EPS15, TOM1L2, BIRC2, TOP2A, CXCR4, N4BP1, CUEDC2, SIRT2, HDAC6, TP53INP2, FAAP20,
MVB12A, ADRM1, N4BP2, HGS, AMFR, USP16, USP5, AUP1, RBCK1, JARID2, SPRTN, RNF8, GGA1, TAB3, STAM2, SQSTM1, OTUB1, UBR5, SMARCAD1, STAM, RNF19B, RNFT1, TOM1L1, TRIM32, TOM1,
TAB2, ADAM17, REV1, ZFAND2B, RNF168

Genes annotated directly: enables, IBA; IEA (5):
FAF2, MARCHF7, RAD23A, UBXN7, VPS28

Genes annotated directly: enables, IEA; IBA (4):
- ASCC2 (activating signal cointegrator 1 complex subunit 2)
- UBAP1L (ubiquitin associated protein 1 like)
- UBAP1 (ubiquitin associated protein 1)
- TOLLIP (toll interacting protein)

Genes annotated directly: enables, IBA (11):
WDR48 UBXN8 NSFL1C UBXN11 RAE1 OTUB2 DNAAF10 UBXN2B BUB3 UBXN10 UEVLD

Further genes annotated to more specific terms (1):
- IKBKG (inhibitor of nuclear factor kappa B kinase regulatory subunit gamma)

Identifier: GO:0043130
Parent terms: is a ubiquitin-like protein binding
Child terms with annotated genes: linear polyubiquitin binding (2)
